ZBTB32 (zinc finger and BTB domain containing 32)
Homo sapiens, ChEA3 tissue library, circulatory

Content: genes co-expressed with the factor in samples of this tissue

Co-expressed genes (300):
H1-4 H4C5 H2AC8 TRPM5 H2BC15 H4C16 H2AC21 H3C12 H1-2 H1-1 CTD-2547E10.6 H4C11 SSXP10 H1-5 CHRNB2 KLHL11 CTD-2375G15.1 REC114 H3C11 SRMP2 H2BC7 H2AC16 H2BC21 RP11-100G15.12 H4C6
RP11-532F6.2 H4C9 H2AC15 H1-3 RP11-177N22.2 H2BC8 H2BC18 RP11-211A18.2 H2BC17 RP11-506H20.2 H2BC3 H2AC7 H2AC6 H3C13 PPEF2 H2AC12 H2AC4 RAD51AP1P1 H3C2 H2AC17 PLA2G10 H2BC5 AGRP H3C8 TAS2R3
RP11-192M23.1 H4C2 HOXC12 RP11-162A12.3 RP11-767L7.1 OGFOD1P1 RP11-723O4.6 GHRL H2AC11 SP8 RP11-193I22.2 H2BC14 H3C6 RP11-1070B7.3 PLCG2 TSEN15P2 H4C1 RP11-15J10.9 AL513412.1 H2AC18 H2AC13 ACP4 AC092835.2 KRT18P62 CYP4A22
ARGFXP1 H2BC12 NTN3 RP11-479F13.1 RAB37 ZSCAN20 PTCH2 GAPDHP55 NBAS C8orf74 AP004289.2 RP11-632K21.7 RP11-345I18.4 H4C13 USP17L7 CLPB H4C3 BNIP3P42 POU3F3 ZNF805 H2BC6 RTL1 H4C4 KNOP1P2 GPR21
FOXB2 RP5-1041C10.3 RP11-486G15.1 H2BC9 H2BC26 CTD-3018O17.6 COX7A2P1 RP11-115P21.1 CIAO2AP1 CRYBA1 GCNT1P3 MTMR4 TRIM17 RP11-116K4.1 H2BC13 H2BC11 INTS4 RP11-792A8.3 RP11-635N19.2 FDPSP4 AC124312.1 TNPO1P1 DNM1P38 GMCL1P2 SMG1P6
H3C7 RBSN DHX8 PRDX2P3 ARGFX H2AC20 UBE2D3P2 H3C3 RP11-316K19.3 FOCAD TEX101 AC104651.3 RPS3P2 ADCY8 R3HDM2P1 OR10J4 AC009274.6 H4C8 H3C15 H3C14 BANF1P1 AC231657.1 RP3-522J7.5 ANKRD30BL AL109923.1
FBXO21 SEBOX COP1 ZNF627 RP11-613M10.8 RP1-34B20.21 RBM15 RP11-27M5.1 H2BC4 MEMO1P4 RP11-631M21.7 DBX1 SFR1P2 ZNF124 XXBAC-B33L19.15 RP11-325E14.5 KRT18P31 H2AC19 PRAMENP CA15P1 RP11-98J23.2 WNT4 RP11-390P2.2 CTD-2301A4.3 CTD-2542C24.3
NSFP1 GNL3L ENPP7P6 HS3ST4 H2BC10 FBXW4P1 CTD-2015B23.2 RP11-57B24.2 ACOX1 AC127070.1 AC109631.1 AC006499.4 NDUFA9P1 RP11-689J19.1 DCAF4L2 AC007279.2 AP000949.1 STMN4 VPS50 RP11-56B16.1 CYP26C1 FBXW11 RETREG3 ENSAP2 EEF1E1-BLOC1S5
H3C1 RP11-545M17.2 GOLGA3 CTF2P ITM2BP1 AC019070.1 LDHAL6B ZNF460 CTD-2522E6.4 MTATP6P19 HSPE1P27 CTBP2P8 GCN1 LIG3 RP11-479I16.2 RP13-672B3.5 RP1-102G20.4 RELL1 ZFHX3 CSKMT DDX18P5 RP11-317B17.4 TFIP11 RP11-956A19.1 POU3F2
PPP1R1AP1 APELA TMEM183A RP6-191P20.3 GTF3C1 ZSWIM3 AC007312.3 TMX2P1 MDN1 RP11-430C7.2 SAMD11P1 TIGD5 H4C14 ZNF625 PLLP RPS2P44 H3P26 RP11-176H8.1 CIMIP7 RP11-359B20.1 AC004945.1 CRKL SIAE SLC7A5P1 RP11-46A10.6
AKR1E2 ZNF324 RXFP4 RP11-139E19.2 RPN1 PHB1P2 TCF20 RP5-979D14.1 RAB5CP1 ACTR8 LETM1 POLHP1 SLURP1 SLC2A3P4 CYFIP1 ANKRD27 KCNIP1 TPRKBP2 FSBP H2BC12L RP11-613C6.4 LLPHP2 RP11-2J18.1 ZNF792 AC006499.5
TP53BP1 HINT3 AF131215.1 PHLPP1 GUCD1 AC069368.3 TAS1R3 AC130709.1 RP11-170N16.2 GAPDHP42 ATP6V1A KRT17P8 AC017028.1 PPP1R26P1 RPL12P29 ONECUT2 RP11-460G11.2 RPL39P26 EIF4A2 SMARCE1P1 RP11-767L7.2 ZNF646 NDUFB4P2 RP11-5N19.3 RP11-174F8.1
